GO term: negative regulation of programmed cell death
Species: Sus scrofa
Database: Gene Ontology annotations
Description: Any process that stops, prevents, or reduces the frequency, rate or extent of programmed cell death, cell death resulting from activation of endogenous cellular processes.
Identifier: GO:0043069
Synonyms: down regulation of programmed cell death; down-regulation of programmed cell death; downregulation of programmed cell death
Parent terms: is a regulation of programmed cell death; is a negative regulation of cellular process
Regulates: negatively regulates programmed cell death
Child terms with annotated genes: negative regulation of apoptotic process (419); negative regulation of programmed necrotic cell death (10); negative regulation of ferroptosis (13); negative regulation of hydrogen peroxide-mediated programmed cell death (4); negative regulation of autophagic cell death (2); negative regulation of cornification (1)
Aspect: biological process
Further genes annotated only to more specific terms: 435
Evidence codes: IBA biological aspect of ancestor; IEA electronic annotation

Genes annotated directly (1):
- TM7SF3 (transmembrane 7 superfamily member 3): involved in, IBA; IEA

Genes annotated directly: involved in, IEA (10):
- ATG5 (autophagy related 5)
- DPP8 (dipeptidyl peptidase 8)
- DPP9 (dipeptidyl peptidase 9)
- KANK2 (KN motif and ankyrin repeat domains 2)
- NUP62 (nucleoporin 62)
- PEPD (peptidase D)
- POU4F1 (POU class 4 homeobox 1)
- TIGAR (TP53 induced glycolysis regulatory phosphatase)
- WFS1 (wolframin ER transmembrane glycoprotein)
- XPNPEP1 (X-prolyl aminopeptidase 1)
